Disease: Bartter Syndrome Type 3, with Hypocalciuria
Species: Homo sapiens
Database: Rat Genome Database disease ontology annotations
Identifier: DOID:9007758
Parent terms: is a Bartter disease type 3
Evidence codes: IAGP association of genotype and phenotype

Genes annotated directly (1):
- CLCNKB (chloride voltage-gated channel Kb): IAGP from ClinVar; IAGP from ClinVar PMID:1090615
